protein autosumoylation (GO:1990466)
Homo sapiens, miEAA, GO Annotations indirect mature

microRNAs (51):
- hsa-miR-324-5p
- hsa-miR-216b-5p
- hsa-miR-372-5p
- hsa-miR-375-3p
- hsa-miR-373-3p
- hsa-miR-186-3p
- hsa-miR-520g-3p
- hsa-miR-520b-3p
- hsa-miR-150-5p
- hsa-miR-371b-5p
- hsa-miR-26b-5p
- hsa-miR-6733-5p
- hsa-miR-1234-3p
- hsa-miR-20b-5p
- hsa-miR-106b-5p
- hsa-miR-1224-3p
- hsa-miR-520h
- hsa-miR-302b-3p
- hsa-miR-616-5p
- hsa-miR-302a-3p
- hsa-miR-513c-5p
- hsa-miR-526b-3p
- hsa-miR-373-5p
- hsa-miR-302d-3p
- hsa-miR-7107-5p
- hsa-miR-514b-5p
- hsa-miR-1304-3p
- hsa-miR-372-3p
- hsa-miR-296-3p
- hsa-miR-3124-3p
- hsa-miR-302e
- hsa-miR-520c-3p
- hsa-miR-4762-5p
- hsa-miR-20a-5p
- hsa-miR-520a-3p
- hsa-miR-6778-3p
- hsa-miR-93-5p
- hsa-miR-6892-3p
- hsa-miR-371a-5p
- hsa-miR-17-5p
- hsa-miR-4448
- hsa-miR-24-3p
- hsa-miR-302c-3p
- hsa-miR-519d-3p
- hsa-miR-520e-3p
- hsa-miR-512-3p
- hsa-miR-500b-3p
- hsa-miR-6739-5p
- hsa-miR-520d-3p
- hsa-miR-106a-5p
- hsa-miR-3153
